# removal of superoxide radicals (GO:0019430)

Organism: Rattus norvegicus
Source: miEAA, GO Annotations indirect mature

microRNAs (2):
- rno-miR-1-3p
- rno-miR-145-5p
